Kappapapillomavirus 2: curated Gene Ontology annotations
Source: UniProt-GOA
Evidence codes: IPI physical interaction

protein binding (molecular function, GO:0005515)
- E6 (Protein E6): enables, IPI with UniProtKB:Q12959 PMID:15669058
- se6 (Protein E6): enables, IPI with UniProtKB:Q12959 PMID:15669058
